Organism: Homo sapiens
Source: Enrichr library Rummagene kinases
Set type: gene sets mined from supplementary tables of open-access papers
Resource: https://rummagene.com/

Genes (13):
- PRKCB (protein kinase C beta)
- TP53 (tumor protein p53)
- SETBP1 (SET binding protein 1)
- GATA2 (GATA binding protein 2)
- MAX (MYC associated transcriptional regulator X)
- STAG2 (STAG2 cohesin complex component)
- ZRSR2 (zinc finger CCCH-type, RNA binding motif and serine/arginine rich 2)
- NRAS (NRAS proto-oncogene, GTPase)
- ZRSR2P1 (ZRSR2 pseudogene 1)
- EP300 (EP300 lysine acetyltransferase)
- JAK2 (Janus kinase 2)
- CUX1 (cut like homeobox 1)
- CALR (calreticulin)

Gene set: PMC9578211-40164 2022 328 MOESM1 ESM.docx-1-ATM ATM
Study: PMC9578211
